gland of vaginal epithelium
Mus musculus, Alliance of Genome Resources curated wild-type expression

Identifier: EMAPA:36455
Parent terms: part of epithelium of vagina
Aspect: anatomical structure

Genes expressed here (1):
- Kdm1a (lysine (K)-specific demethylase 1A): (TS28, RNA in situ)
